# MST1R

Organism: Homo sapiens
Source: Harmonizome dataset Pathway Commons Protein-Protein Interactions
Set type: interacting protein
Association: protein-protein associations from low-throughput or high-throughput protein-protein interaction data
Measurement: association by data aggregation

macrophage stimulating 1 receptor. This gene encodes a cell surface receptor for macrophage-stimulating protein (MSP) with tyrosine kinase activity. The mature form of this protein is a heterodimer of disulfide-linked alpha and beta subunits, generated by proteolytic cleavage of a single-chain precursor. The beta subunit undergoes tyrosine phosphorylation upon stimulation by MSP. This protein is expressed on the ciliated epithelia of the mucociliary transport apparatus of the lung, and together with MSP, thought to be involved in host defense. Alternatively spliced transcript variants encoding different isoforms with different structural and biochemical properties have been described (PMID:8816464). [provided by RefSeq, Oct 2011] (NCBI Entrez Gene Database, 4486)

Genes (72):
PLXNB1, SHC1, AURKB, AURKA, ACVR1, HYAL2, MET, AZI2, MAP4K5, PIK3R1, STK4, PRKD2, YWHAQ, GAB1, IKBKE, TRAF2, ITGB2, MST1, YWHAB, SFN, ITGAM, SLK, MERTK, UBC, ICAM1,
NUAK1, IRAK1, RELA, YWHAZ, MAP3K1, TYK2, ALK, YWHAG, YWHAH, ABL1, AKT1, GRB2, FER, HSP90AA1, AXL, EPOR, EPHA2, PTK2, TBKBP1, STUB1, MAP4K3, LIMK1, PLXNB3, LIMK2, CBL,
ACAD11, MYC, JAK1, ABL2, HSPA8, SRC, TBK1, RIPK2, PPP1CA, MAP4K2, YWHAE, YES1, PTK2B, PKM, MAX, BMP2K, TANK, PLCG1, FURIN, EPHB4, JAK2, PLXNB2

Link: http://www.ncbi.nlm.nih.gov/gene/4486
